Cell type: Monocyte-derived macrophage, Bone marrow
Species: Homo sapiens
Database: CellMarker 2.0
Papers: Tuning the Tumor Myeloid Microenvironment to Fight Cancer. Frontiers in immunology 2019 (PMID 31402908)
Tissue: Bone marrow
Condition: normal

Marker genes (5):
- HLA-DR: review (PMID 31402908)
- CD14 (CD14 molecule): review (PMID 31402908)
- CD68 (CD68 molecule): review (PMID 31402908)
- FCGR1A (Fc gamma receptor Ia): reported as CD64; review (PMID 31402908)
- CD163 (CD163 molecule): review (PMID 31402908)
